Organism: Homo sapiens
Source: Enrichr library Rare Diseases AutoRIF ARCHS4 Predictions
Set type: genes associated with a disease
Resource: https://amp.pharm.mssm.edu/geneshot/

Genes (200):
ABCC1, ACTN1, ACTN4, ADAM15, ADAM9, ADGRF4, AHNAK, AHNAK2, AKT1, ALS2CL, ANO6, ANXA11, APH1A, APLP2, ARAP1, ARHGEF11, ATP13A3, ATRN, BCL9L, BLTP2, BMP1, C1R, C1RL, C1S, CAPN1,
CAPN2, CAPNS1, CAST, CD151, CDC42BPB, CEBPB, CHMP4B, CHPF2, CKAP4, CLCA2, CLDN1, CNOT12, COL16A1, COL17A1, CTDSP1, CTNNA1, CTNND1, CYFIP1, DNM2, DSC3, DSP, ECE1, EHBP1L1, EHD2, EPAS1,
EXT1, EXT2, FAM120A, FLII, FLNA, FLNB, FN1, FNDC3B, FOSL2, FURIN, GAA, GALNT2, GANAB, GJB2, GJB3, GJB5, GNAI2, GNS, GPR107, GRINA, GRN, H6PD, HDLBP, HTRA1, IFFO2,
IGF2R, IL13RA1, INF2, INPPL1, IQGAP1, IRF6, ISY1-RAB43, ITGA2, ITGB1, ITGB5, ITPKC, ITPR3, JUP, KHNYN, KIF13A, KRT14, KRT6B, LAD1, LAMB1, LAMB2, LAMC1, LAMP1, LASP1, LMNA, LRP1,
LRP10, MAP3K6, MAPKAPK2, MGAT1, MGAT4B, MICALL1, MINK1, MMP14, MOGS, MRC2, MVP, MYH9, MYO1B, MYO1C, MYO1E, MYO9B, MYOF, NDST1, NFE2L1, NIBAN2, NOMO1, NOP9, NOTCH2, NUCB1, OGFR,
OSMR, P4HB, PACSIN2, PERP, PICALM, PIEZO1, PKP3, PLEKHM2, PLOD1, PLXNB2, PNLIPRP3, PNPLA6, PPARD, PTPRK, PVR, PXDC1, PXN, RAB35, RAB5C, RPS6KA4, RRBP1, RXRA, S100A11, SACK1G, SBNO2,
SDC1, SDC4, SDF4, SEC61A1, SEPTIN9, SERINC2, SERPINB5, SFN, SH3PXD2A, SHC1, SIRPA, SLC12A4, SLC16A3, SLC39A7, SNX33, SNX9, SPSB1, SQOR, STAT6, STEAP3, SUPT6H, SURF4, TAOK2, TBC1D2, TBC1D2B,
TFE3, TGFBR2, TGOLN2, TIMP2, TINAGL1, TJP2, TLN1, TM9SF4, TMBIM1, TMEM127, TMEM63B, TNFRSF1A, TNIP1, TNS3, TP63, TPD52L2, TPM4, TRAM1, TRIM25, TRIM29, TRIP12, UPF1, VASP, WDR1, ZDHHC5

Gene set: Dystrophic epidermolysis bullosa
